JUN kinase kinase kinase activity
Danio rerio, Gene Ontology annotations

Catalysis of the reaction: JNKK + ATP = JNKK phosphate + ADP. This reaction is the phosphorylation and activation of JUN kinase kinases (JNKKs).

Identifier: GO:0004706
Synonyms: JNKKK
Parent terms: is a MAP kinase kinase kinase activity
Aspect: molecular function
Evidence codes: IBA biological aspect of ancestor

Genes annotated directly: enables, IBA (4):
map3k10, map3k9, ripk3, map3k21
